Abnormal Plasma cell:Peripheral Blood
Homo sapiens, Enrichr library CellMarker Augmented 2021

Set type: marker genes of a cell type
Resource: http://biocc.hrbmu.edu.cn/CellMarker/

Genes (101):
A2M, ADCYAP1R1, ADGRB3, ADGRL3, ALDH2, APCDD1, AQP4, ASXL3, AUTS2, BAALC, C1orf21, C1QA, C1QB, C1QC, CADM1, CADM3, CD38, CHL1, CNTFR, CNTN4, CP, CX3CL1, CXCL14, CYP7B1, DTX4,
DUSP26, EDNRB, ELAVL4, ENPP2, FAM107A, FXYD6, GAS7, GATM, GFRA2, INSR, ISLR, ITGA9, KCNA2, KCND3, KCNIP1, KCNN3, LAMP5, LARGE1, LRRC4C, LSAMP, LY6H, MAF, MAP6, MAPK10, MEGF10,
NCALD, NCAM1, NDRG2, NFASC, NRXN1, NTRK2, PARM1, PCDH17, PDGFRA, PDZRN4, PHYHIPL, PPARGC1A, PROX1, PTN, PTPRD, PTPRN2, PTPRT, RASSF4, RBP1, RCAN2, RGL1, RIMBP2, RTN1, SCN3A, SCN4B,
SDC1, SERPING1, SETBP1, SEZ6L, SGCD, SHISA6, SLC4A4, SLC6A1, SLC8A1, SPARCL1, SSPN, STMN2, TCF4, THSD7A, TMEM132C, TMEM176A, TMEM176B, TMEM200C, TPPP3, TSPAN11, UBE2QL1, VANGL2, VCAM1, VCAN, ZBTB7C,
ZNF536
